Gene list: GOBP_ENDODERM_FORMATION
Species: Mus musculus
Database: MSigDB 2026.2.Mm, GO biological process
Description: endoderm formation
Exact source: GO:0001706

Members (53):
- Brd3 (bromodomain containing 3)
- Cdc73 (cell division cycle 73, Paf1/RNA polymerase II complex component)
- Col11a1 (collagen, type XI, alpha 1)
- Col12a1 (collagen, type XII, alpha 1)
- Col4a2 (collagen, type IV, alpha 2)
- Col5a1 (collagen, type V, alpha 1)
- Col5a2 (collagen, type V, alpha 2)
- Col6a1 (collagen, type VI, alpha 1)
- Col8a1 (collagen, type VIII, alpha 1)
- Ctnnb1 (catenin beta 1)
- Ctr9 (CTR9 homolog, Paf1/RNA polymerase II complex component)
- Dkk1 (dickkopf WNT signaling pathway inhibitor 1)
- Dusp1 (dual specificity phosphatase 1)
- Dusp2 (dual specificity phosphatase 2)
- Dusp4 (dual specificity phosphatase 4)
- Dusp5 (dual specificity phosphatase 5)
- Eomes (eomesodermin)
- Ep300 (E1A binding protein p300)
- Fn1 (fibronectin 1)
- Gata4 (GATA binding protein 4)
- Gata6 (GATA binding protein 6)
- Hmga2 (high mobility group AT-hook 2)
- Hnf1b (HNF1 homeobox B)
- Hsbp1 (heat shock factor binding protein 1)
- Inhba (inhibin beta-A)
- Itga5 (integrin alpha 5 (fibronectin receptor alpha))
- Itgav (integrin alpha V)
- Lama3 (laminin, alpha 3)
- Lamb1 (laminin B1)
- Lamb3 (laminin, beta 3)
- Leo1 (Leo1, Paf1/RNA polymerase II complex component)
- Lhx1 (LIM homeobox protein 1)
- Macroh2a1 (macroH2A.1 histone)
- Mesp1 (mesoderm posterior 1)
- Mixl1 (Mix paired-like homeobox)
- Mmp14 (matrix metallopeptidase 14 (membrane-inserted))
- Mmp15 (matrix metallopeptidase 15)
- Mmp2 (matrix metallopeptidase 2)
- Mmp8 (matrix metallopeptidase 8)
- Mmp9 (matrix metallopeptidase 9)
- Nanog (Nanog homeobox)
- Nodal (nodal growth differentiation factor)
- Nog (noggin)
- Paf1 (Paf1, RNA polymerase II complex component)
- Pou5f1 (POU domain, class 5, transcription factor 1)
- Rtf1 (RTF1, Paf1/RNA polymerase II complex component)
- Setd2 (SET domain containing 2)
- Smad2 (SMAD family member 2)
- Sox17 (SRY (sex determining region Y)-box 17)
- Sox2 (SRY (sex determining region Y)-box 2)
- Sox7 (SRY (sex determining region Y)-box 7)
- Tnrc6c (trinucleotide repeat containing 6c)
- Vtn (vitronectin)
